GO term: intracellularly ATP-gated chloride channel activity
Species: Macaca mulatta
Database: Gene Ontology annotations
Description: Enables passage of a chloride ion through a transmembrane channel that opens when ATP is bound by the channel complex or one of its constituent parts on the intracellular side of the plasma membrane.
Identifier: GO:0005260
Synonyms: CFTR
Parent terms: is a chloride channel activity; is a ligand-gated monoatomic anion channel activity; is a intracellularly ATP-gated ion channel activity; is a polypeptide conformation or assembly isomerase activity
Aspect: molecular function
Evidence codes: IBA biological aspect of ancestor; IEA electronic annotation; ISS sequence or structural similarity

Genes annotated directly (1):
- CFTR (CF transmembrane conductance regulator): enables, IBA; IEA; ISS
